SRPRB
Homo sapiens, miEAA, NPInter mature

microRNAs (30):
hsa-miR-101-3p hsa-miR-125a-3p hsa-miR-1305 hsa-miR-1323 hsa-miR-140-3p hsa-miR-147a hsa-miR-218-1-3p hsa-miR-22-3p hsa-miR-3180-3p hsa-miR-3183 hsa-miR-3187-3p hsa-miR-3198 hsa-miR-3200-3p hsa-miR-33a-3p hsa-miR-346 hsa-miR-421 hsa-miR-4294 hsa-miR-4309 hsa-miR-508-3p hsa-miR-511-5p hsa-miR-548a-3p hsa-miR-548d-3p hsa-miR-548e-3p hsa-miR-548f-3p hsa-miR-548g-3p
hsa-miR-548o-3p hsa-miR-558 hsa-miR-589-3p hsa-miR-597-5p hsa-miR-892a
